Organism: Homo sapiens
Source: miEAA, miRPathDB Reactome mature

microRNAs (1):
- hsa-miR-382-3p

microRNA set: Gap junction assembly
